# HES4 (hes family bHLH transcription factor 4)

Organism: Homo sapiens
Source: ChEA3 tissue library, heart
Content: genes co-expressed with the factor in samples of this tissue

Co-expressed genes (300):
MZT2B COMTD1 ATP5F1D MRPL12 REX1BD JUND NDUFB7 AURKAIP1 MZT2A GADD45GIP1 MRPS24 DYNC2I2 RASL10A FBXL15 ANTKMT MRPL23 METTL26 SSNA1 NDUFA13 SLX9 CHADL ANKRD9 FASTK ZNF358 RPP25L
TIMM17B GTPBP6 NDUFB8 SOX18 MCRIP1 NME3 ATG4D HSPB1 SIGIRR SLC2A4RG MRPS26 ZNF787 CIAO2B TCF15 MRPL41 NDUFA11 DCXR SIVA1 PWWP2B SELENOW HSPBP1 EGFL7 PAM16 CHCHD10 C8orf82
ALKBH7 COX4I1 SPSB3 PIN1 MRPL28 NUDT16L1 MPND CDC34 ECI1 HSF1 VPS28 MACROD1 GPSM1 HEXD ABHD17A PSMB10 POLR2I USF2 TMEM160 PRADC1 AL513523.1 AL513523.2 ATP5MC1 MRPL38 NDUFB11
PTGES2 POLR2J RASGRP2 SGTA RASIP1 ENDOG MRPS18A SCAND1 MAF1 DGCR6L COX6B1 EXOC3L1 KANK3 MBD3 ATP5ME ZFTRAF1 AIP CIAO3 SDR39U1 RAB20 NDUFS8 DOK7 SHARPIN MIGA2 CCDC85B
SNRNP25 RNF208 MAP1LC3A NDUFS5 NDUFB2 HIGD2A FAM89B DNPH1 ENTPD6 NDUFAF8 ZNF768 GAMT NDUFA8 UBL5 CLTB MRPL21 FBRSL1 CHLSN LRP3 UBALD1 ATP5MC2 CLEC3B UQCC2 SRF VEGFB
COX5B MCRIP2 MSRB2 NOSIP CLDN5 ROGDI C16orf86 HSPB2 DDT FITM1 PMPCA NAA38 NR2F6 CLPP ZNF524 ZNF865 NDUFAF3 ZNF511 RANGRF POLD2 TMEM205 PHF1 NDUFS3 TLE5 HACL2
SLC33A2 UQCRQ PPP2R3B TAMALIN TP53I13 ERCC1 CYC1 PIM3 CIMAP1B METRN DPP7 EMC6 PPP1R16A SDHAF1 TUSC2 INAFM1 PNMT BCAT2 NRTN NELFB FLOT1 CCDC107 CRIP2 MRPL24 NAXE
PAXX FAM3A FKBP2 MRPS34 BANF1 TMEM129 LAGE3 LYSMD4 TPRN FXYD1 DOHH ARRDC1 PTPA FBXW5 UCKL1 TAFAZZIN SH2D3C HINT2 ADORA2A B3GNT8 TFEB RGL2 MICOS13 TRIR ACAP3
SLC25A11 INTS11 UCK1 LTBP4 RBM42 ACADS RAMP2 SLC66A2 SNTA1 TLE2 NUDT8 COX14 SERTAD3 MRPL34 MMP23B NENF TRABD PXMP2 NDUFA7 DMAC2 DUSP8 ENKD1 ISOC2 RPS19BP1 MRPL54
COX5A TSSC4 SELENOO LYL1 ELOB EGLN2 PKN3 ZNF219 COX6A2 SHISA8 PGP PCBD1 CUEDC2 BAD DUS1L RASSF1 CH507-42P11.8 PTPRCAP SURF1 RABEP2 DNAJC4 WDR83OS SHC2 HSD17B10 HSPB2-C11orf52
PSMB6 VWA1 RILP MCAT ECHS1 HDHD5 PFDN2 NECAB3 GUK1 ARHGAP4 LAMTOR1 MAP2K2 GLI4 HDAC11 IFRD2 SF3B5 NDUFA1 EIF3K CH507-9B2.3 COA3 CCDC106 SLC39A3 MRPL16 ECSIT THAP4
ACTR1B GSDMD C19orf53 MT-ND4 ATP5IF1 NDUFB10 SH2B1 RHOD MIB2 MRPS12 TELO2 AGPAT2 SAMD1 CRACR2B HRAS SCRN2 TUFM PTGDS HEYL MRPL40 ST6GALNAC4 RNASEH2C ATP5PO POLRMT GYPC
